microRNA set: regulation of nodal signaling pathway (GO:1900107)
Species: Homo sapiens
Database: miEAA, GO Annotations indirect mature

microRNAs (2):
hsa-miR-335-5p, hsa-miR-124-3p
